Compounds and their targets, Probes & Drugs
Organism: Homo sapiens

PD191630: SCN5A (biochemical pActivity 4.68; cellular pActivity 4.68); SCN9A (biochemical pActivity 6.8; cellular pActivity 6.8)
PD191749: SCN5A (biochemical pActivity 4.68; cellular pActivity 4.68); SCN9A (biochemical pActivity 6.96; cellular pActivity 6.96)
PD192415: SCN5A (biochemical pActivity 4.68; cellular pActivity 4.68); SCN9A (biochemical pActivity 7.15; cellular pActivity 7.16)
PD191635: SCN5A (biochemical pActivity 4.69; cellular pActivity 4.69); SCN9A (biochemical pActivity 7.19; cellular pActivity 7.16)
PD191556: SCN5A (biochemical pActivity 4.7)
PD191563: SCN5A (biochemical pActivity 4.7)
PD190431: SCN5A (biochemical pActivity 4.7); KCNH2 (biochemical pActivity 4.7); SCN9A (biochemical pActivity 6.2; cellular pActivity 6.2)
PD190450: SCN5A (biochemical pActivity 4.7); KCNH2 (biochemical pActivity 5.2)
PD189120: SCN5A (biochemical pActivity 4.71; cellular pActivity 4.71); SCN2A (biochemical pActivity 5.71; cellular pActivity 5.71)
PD189688: SCN5A (biochemical pActivity 4.72); SCN9A (biochemical pActivity 7.35)
PD189712: SCN5A (biochemical pActivity 4.72; cellular pActivity 4.72); SCN9A (biochemical pActivity 6.49; cellular pActivity 6.5); KCNH2 (cellular pActivity 4.66)
PD189730: SCN5A (biochemical pActivity 4.72; cellular pActivity 4.72); SCN9A (biochemical pActivity 6.64; cellular pActivity 6.64); KCNH2 (cellular pActivity 5.26)
PD191743: SCN5A (biochemical pActivity 4.73; cellular pActivity 4.73); SCN9A (biochemical pActivity 7.27; cellular pActivity 7.27)
PD191953: SCN5A (biochemical pActivity 4.74; cellular pActivity 4.75)
PD192209: SCN5A (biochemical pActivity 4.74; cellular pActivity 4.75); KCNH2 (cellular pActivity 5.11); TRPC6 (cellular pActivity 7.43)
PD192340: SCN5A (biochemical pActivity 4.74; cellular pActivity 4.75); SCN9A (biochemical pActivity 5.52; cellular pActivity 5.52)
PD189708: SCN5A (biochemical pActivity 4.74; cellular pActivity 4.75); SCN9A (biochemical pActivity 6.28; cellular pActivity 6.28)
PD191742: SCN5A (biochemical pActivity 4.74; cellular pActivity 4.75); SCN9A (biochemical pActivity 6.96; cellular pActivity 6.96)
PD191982: SCN5A (biochemical pActivity 4.74; cellular pActivity 4.75); SCN9A (biochemical pActivity 7.1; cellular pActivity 7.1)
PD192428: SCN5A (biochemical pActivity 4.75; cellular pActivity 4.75); SCN9A (biochemical pActivity 6.26; cellular pActivity 6.26)
PD191721: SCN5A (biochemical pActivity 4.75; cellular pActivity 4.75); SCN9A (biochemical pActivity 7.33; cellular pActivity 7.33)
PD191883: SCN5A (biochemical pActivity 4.77); SCN1A (biochemical pActivity 4.68); SCN9A (biochemical pActivity 5.43)
PD190221: SCN5A (biochemical pActivity 4.77; cellular pActivity 4.77); SCN9A (biochemical pActivity 6.85; cellular pActivity 6.85)
quinidine: SCN5A (biochemical pActivity 4.78)
PD191904: SCN5A (biochemical pActivity 4.79; cellular pActivity 4.79); SCN9A (biochemical pActivity 5.87; cellular pActivity 5.87)
PD191902: SCN5A (biochemical pActivity 4.79; cellular pActivity 4.79); SCN9A (biochemical pActivity 7.11; cellular pActivity 7.11)
PD189445: SCN5A (biochemical pActivity 4.7; cellular pActivity 4.7); SCN9A (biochemical pActivity 6.68; cellular pActivity 6.68)
PD191969: SCN5A (biochemical pActivity 4.7; cellular pActivity 4.7); SCN9A (biochemical pActivity 7.04; cellular pActivity 7.04)
PD189498: SCN5A (biochemical pActivity 4.81; cellular pActivity 4.81); SCN2A (biochemical pActivity 5.15; cellular pActivity 5.15)
PD191951: SCN5A (biochemical pActivity 4.82; cellular pActivity 4.82); SCN9A (biochemical pActivity 7.18; cellular pActivity 7.18)
PD192420: SCN5A (biochemical pActivity 4.84; cellular pActivity 4.84); SCN9A (biochemical pActivity 6.55; cellular pActivity 6.55)
PD190274: SCN5A (biochemical pActivity 4.85; cellular pActivity 4.85); SCN9A (biochemical pActivity 6.48; cellular pActivity 6.48); KCNH2 (cellular pActivity 4.85)
PD191700: SCN5A (biochemical pActivity 4.85; cellular pActivity 4.85); SCN9A (biochemical pActivity 6.6; cellular pActivity 6.76)
PD189737: SCN5A (biochemical pActivity 4.89; cellular pActivity 4.89); SCN9A (biochemical pActivity 6.12; cellular pActivity 6.12); KCNH2 (cellular pActivity 5.37)
PD192173: SCN5A (biochemical pActivity 4.89; cellular pActivity 4.89); SCN9A (biochemical pActivity 6.31; cellular pActivity 6.31)
PD192212: SCN5A (biochemical pActivity 4.89; cellular pActivity 4.89); SCN9A (biochemical pActivity 7.08; cellular pActivity 7.08)
PD192301: SCN5A (biochemical pActivity 4.89; cellular pActivity 4.89); SCN9A (biochemical pActivity 7.43; cellular pActivity 7.43)
PD189735: SCN5A (biochemical pActivity 4.8; cellular pActivity 4.8); SCN9A (biochemical pActivity 5.73; cellular pActivity 5.73); KCNH2 (cellular pActivity 5.44)
PD190423: SCN5A (biochemical pActivity 4.9); KCNH2 (biochemical pActivity 5.0); SCN9A (biochemical pActivity 6.9; cellular pActivity 6.9)
PD189715: SCN5A (biochemical pActivity 4.92; cellular pActivity 4.92); SCN9A (biochemical pActivity 6.46; cellular pActivity 6.46)
